L-tyrosine binding
Danio rerio, Gene Ontology annotations

Binding to L-tyrosine, 2-amino-3-(4-hydroxyphenyl)propanoic acid.

Identifier: GO:0072545
Synonyms: L-Tyr binding
Parent terms: is a amino acid binding; is a carboxylic acid binding; is a cation binding
Aspect: molecular function
Evidence codes: IDA direct assay; IEA electronic annotation

Genes annotated directly (2):
- ora1 (olfactory receptor class A related 1): enables, IDA PMID:24831010
- gpr143 (G protein-coupled receptor 143): enables, IEA
